Transcription factor: ZNF141 (zinc finger protein 141)
Species: Homo sapiens
Database: ChEA3 tissue library, innate immunity
Content: genes co-expressed with the factor in samples of this tissue

Co-expressed genes (300):
DCLRE1C, CYP4B1, FGF22, ZG16, LINC00674, SNX29P2, ARL17B, SHPRH, MTERF1, SLC6A20, IMMP1L, SNAP23, CABP4, THAP6, NMUR1, PCDHGB8P, PTPRB, SUN3, RP11-208P4.1, KCNJ16, FBXO24, CENPL, ORC2, LURAP1, ASB4,
BARX2, POLR1HASP, RP4-701O16.5, TEX35, ETF1P2, ZNF701, MDM4, RP11-113A11.1, RPSAP74, CTD-2026D20.3, AC011933.2, USP9YP4, CLDN10, CEP57L1, BMS1P22, NCOA3, LYRM7, DPY19L1P1, AC096921.2, EIF4BP5, ZNF468, CLUHP3, SMYD4, HNRNPA3P15, UGT2B4,
TMPRSS11B, ODAD2, ZNF415P1, CPLX4, POLK, RP11-551L14.4, ZC3H12B, CNOT2, AC004980.10, BMS1P1, CASP16P, SPDYE15, ABRAXAS1, MRPS18AP1, STX7, RP11-98J23.2, TAS2R50, SLC60A2, AC017035.2, ZNF430, BTNL9, IRAG2, ZNF490, SIGLEC8, RAD18,
RBM48, DEFB108B, RP11-294C11.5, RP11-23E10.4, ERV3-1, RP11-732A19.1, CTD-2290P7.1, RP11-68I18.2, RP11-662B19.1, RP11-252A24.8, ZNF528, MISP, CH17-39B16.5, SMG1P3, SLC38A8, BRI3P1, AC114812.9, TRIM80P, BUD13P1, ACADSB, RP11-78F17.3, AL022578.1, MED28P7, RP11-320P11.1, OR5C1,
CCDC33, IGHV1-18, MIDEAS, RP11-362I1.2, RP11-115M14.1, ACNATP, RP11-1H15.1, EIF3L, RP11-712B9.5, RP11-162I7.2, ATP6V0CP3, RP11-727A23.8, UNGP3, HMGN2P20, INPP5B, AC016142.1, AC104981.1, AL133335.1, GOLGA8G, DIS3, TMEM40, ZNF98, ZNF761, AC009967.3, NDUFAF7,
RP11-388G3.1, RP11-754I20.3, RP11-335F8.2, IGLV2-14, CLCN3P1, FBLN7, SLC38A3, C4BPB, RP11-1264N5.1, C14orf93, ATM, ZNF383, RPSAP21, MROH8, HMGN2P19, RESF1, MSMP, SLC13A4, LMO7DN, RP11-252A24.2, LGALS9DP, RPS3P7, AZGP1, ANKRD44, ZNF300P1,
ZNF429, CYP27C1, CTD-2158P22.1, ADH7, KIF19, MITD1, AK9, ZNF280C, PAX5, CYP8B1, RP11-347C12.1, SLC33A1, RBM14-RBM4, GTF2IP14, GOLGA8F, KLK7, MAB21L4, HNRNPA3P7, SAMD15, VSIG1, OR10V3P, NUGGC, GDAP2, RP11-777J24.1, CCL28,
PRELID2, AC096582.9, SMPD4P1, ALKAL2, PDE6A, RP11-266K4.1, RP11-226E21.4, ENTPD1, RPL21P33, S100PBP, MTRNR2L12, TPP2, SEC31B, MIS18BP1, MPHOSPH9, RP13-488H8.1, MYCBPAP, IKZF3, CTD-2102P23.1, CSNK1G2P1, RP11-889L3.1, TSSK2, BNIP3P28, UBA52P6, AL354828.1,
SETDB1, RWDD2B, AL365202.1, NEIL1, CTD-2554C21.2, KLHL14, CASQ2, GLB1L3, HOGA1, METTL15, TBX6, CCDC66, RP11-429P3.2, CTB-134H23.3, ST13P4, AKNAD1, ADGRD2, CFAP299, DHODH, CTD-2206N4.4, RPL21P129, VTI1A, ZNF124, RP11-124L9.2, VPS13B,
RPL36AP26, RPL32P3, NAPSA, IGHV5-78, CD79B, RP11-266L9.1, DMKN, CH17-39B16.1, RP11-835E18.4, DMAC2L, ZBED8L, TOMM20P4, SLC2A11, CICP7, SEC14L3, DEPDC5, ZBTB3, ACSM6, RSRP1, C16orf54, NBPF2P, RP11-449H3.3, C5orf63, UBE4A, STAG3L3,
PGF, RAB2B, SNTG2, CTB-167G5.6, C10orf95, DNAAF6, AC109829.2, ITGB3BP, ZNF660, KDM5A, RPL5P3, RP11-7G12.1, ZNF85, TPTE2P2, CYP3A43, ZNF227, CCDC91, ERCC4, MTERF3, ARHGAP15, PRR5-ARHGAP8, ZNF875, RP11-260N14.1, ARIH2OS, SLC25A24P1,
NIFKP4, TRAPPC2, ZNF655, AL137860.1, UPK1B, TRPC3, GS1-124K5.12, PPIAP21, CCT7P1, CA5B, ZNF699, RFX5, ODAD1, GPALPP1, SPDYE2, POU5F2, WHAMMP3, FCRL1, SPDYE21, PUS7L, RPL21P135, SBSPON, WNK4, CHRM5, BOLA2P2
